Organism: Homo sapiens
Source: miEAA, Cellular miRNAome Highly expressed mature

microRNAs (10):
- hsa-miR-99b-5p
- hsa-let-7a-5p
- hsa-miR-222-3p
- hsa-miR-22-3p
- hsa-let-7f-5p
- hsa-miR-92a-3p
- hsa-miR-100-5p
- hsa-miR-125b-5p
- hsa-miR-21-5p
- hsa-miR-10a-5p

microRNA set: Highly expressed in Fibroblast lung fetal
